Gene list: Measles virus strain MVi/California.USA/16.03 nucleocapsid protein (gene: N)
Species: Homo sapiens
Database: Enrichr library Virus-Host PPI P-HIPSTer 2020
Set type: human proteins that interact, or are predicted to interact, with a virus or viral protein
Resource: http://phipster.org/

Genes (9):
GGA1, GGA2, GGA3, HGS, STAM, STAM2, TOM1, TOM1L1, TOM1L2
